Regulatory T(Treg) cell, Blood
Mus musculus, CellMarker 2.0

Cell Ontology: CL:0000815
Papers: STARTRAC analyses of scRNAseq data from tumor models reveal T cell dynamics and therapeutic targets. The Journal of experimental medicine 2021 (PMID 33900375) | Eubacterium rectale Attenuates HSV-1 Induced Systemic Inflammation in Mice by Inhibiting CD83. Frontiers in immunology 2021 (PMID 34531862)
Tissue: Blood
Condition: normal

Marker genes (7):
- Foxp3 (forkhead box P3): experiment (PMID 34531862)
- Cnot6 (CCR4-NOT transcription complex, subunit 6): reported as CCR4; experiment (PMID 33900375)
- Ctla4 (cytotoxic T-lymphocyte-associated protein 4): experiment (PMID 33900375)
- Tnfrsf4 (tumor necrosis factor receptor superfamily, member 4): experiment (PMID 33900375)
- Ccr8 (C-C motif chemokine receptor 8): experiment (PMID 33900375)
- Il2ra (interleukin 2 receptor, alpha chain): reported as CD25; experiment (PMID 34531862)
- Cd40 (CD40 antigen): experiment (PMID 34531862)
